Relations of Homo sapiens CENPU in curated interaction databases, through Pathway Commons

CENPU interacts with ADARB1 (BioGRID) [PMID 33961781]; ANAPC15 (BioGRID) [PMID 33961781]; APOBEC3C (BioGRID) [PMID 33961781]; BRCA1 (IntAct/BioGRID) [PMID 29656893]; CCDC140 (BioGRID) [PMID 33961781]; CENPA (BioGRID) [PMID 16622419, 21454580, 34079125]; CENPC (IntAct/BioGRID) [PMID 28514442, 33961781]; CENPF (IntAct/BioGRID) [PMID 26496610]; CENPH (IntAct/BioGRID) [PMID 16622419, 21454580, 24981860, 26496610, 28514442, 33961781]; CENPI (IntAct/BioGRID) [PMID 16622419, 24981860, 26496610, 28514442, 33961781]; CENPK (IntAct/BioGRID) [PMID 16622419, 26496610]; CENPL (BioGRID) [PMID 16622419, 24981860]; CENPM (IntAct/BioGRID) [PMID 16622419, 24981860, 26496610]; CENPN (IntAct/BioGRID) [PMID 16622419, 24981860, 26496610]; CENPO (IntAct/BioGRID) [PMID 16622419, 16622420, 26186194, 26496610, 28514442, 33961781]; CENPP (IntAct/BioGRID) [PMID 16622419, 16622420, 21454580, 26186194, 26496610, 28514442 and 1 more]; CENPQ (IntAct/BioGRID) [PMID 16622419, 21454580, 21525413, 24981860, 26496610, 28514442 and 1 more]; CENPS (BioGRID) [PMID 24699063]; CENPT (IntAct/BioGRID) [PMID 21454580, 26496610]; CENPX (IntAct/BioGRID) [PMID 26496610]; CFAP141 (BioGRID) [PMID 33961781]; CNBP (IntAct/BioGRID) [PMID 28514442, 33961781]; COL8A1 (BioGRID) [PMID 33961781]; DGCR8 (IntAct/BioGRID) [PMID 28514442, 33961781]; E2F6 (BioGRID) [PMID 23082233].
CENPU interacts with EHHADH (BioGRID) [PMID 33961781]; EIF4G1 (IntAct/BioGRID) [PMID 21900206]; EP300 (BioGRID) [PMID 33742100]; FGF3 (IntAct/BioGRID) [PMID 28514442, 33961781]; FGFBP1 (BioGRID) [PMID 33961781]; FNDC3A (IntAct/BioGRID) [PMID 26496610]; FZR1 (BioGRID) [PMID 33306668]; GIT1 (IntAct/BioGRID) [PMID 21900206]; GNL2 (BioGRID) [PMID 33961781]; GOLGA3 (IntAct/BioGRID) [PMID 26496610]; H1-2 (BioGRID) [PMID 33961781]; HNF4A (BIND) [PMID 14988562]; IFI27L1 (BioGRID) [PMID 33961781]; ILF3 (BioGRID) [PMID 33961781]; ITGB3BP (IntAct/BioGRID) [PMID 26186194, 26496610, 28514442, 33961781]; IVNS1ABP (IntAct/BioGRID) [PMID 26496610]; KNOP1 (IntAct/BioGRID) [PMID 28514442, 33961781]; KPNA6 (IntAct/BioGRID) [PMID 26496610]; LAMC1 (IntAct/BioGRID) [PMID 21900206]; LINC02910 (BioGRID) [PMID 33961781]; MAGEB2 (BioGRID) [PMID 33961781]; MAPT (IntAct) [PMID 26269332]; MDC1 (IntAct/BioGRID) [PMID 29656893]; METTL2B (IntAct/BioGRID) [PMID 26496610]; MIER1 (IntAct/BioGRID) [PMID 26496610].
CENPU interacts with MITD1 (IntAct/BioGRID) [PMID 26496610]; MLF1 (BioGRID/HPRD) [PMID 15116101]; MYBBP1A (BioGRID) [PMID 33961781]; MYCN (BioGRID) [PMID 35013218]; NDC80 (BioGRID) [PMID 33961781]; NDUFS2 (IntAct/BioGRID) [PMID 21900206]; NEIL1 (BioGRID) [PMID 33961781]; NHS (IntAct/BioGRID) [PMID 26496610]; NUP62 (IntAct/BioGRID) [PMID 25416956, 33961781]; NUP62CL (BioGRID) [PMID 33961781]; OGT (BioGRID) [PMID 32994395]; PAXIP1 (BioGRID) [PMID 22990118]; PGRMC1 (IntAct/BioGRID) [PMID 21900206]; PLK1 (IntAct/DIP/BioGRID) [PMID 19597481, 21454580, 21525413, 28514442, 32707033, 33961781]; PLK2 (BioGRID) [PMID 19597481]; PLK3 (BioGRID) [PMID 19597481]; PLXNB1 (IntAct/BioGRID) [PMID 26496610]; PLXNB2 (IntAct/BioGRID) [PMID 21900206]; PRKRA (BioGRID) [PMID 33961781]; RBM34 (IntAct/BioGRID) [PMID 28514442, 33961781]; RBM4 (IntAct/BioGRID) [PMID 28514442, 33961781]; ROBO2 (IntAct/BioGRID) [PMID 21900206]; RPL10 (IntAct/BioGRID) [PMID 26496610]; RPL10A (IntAct/BioGRID) [PMID 26496610]; RPL11 (BioGRID) [PMID 33961781].
CENPU interacts with RPL13 (BioGRID) [PMID 33961781]; RPL15 (BioGRID) [PMID 33961781]; RPL18A (IntAct/BioGRID) [PMID 28514442, 33961781]; RPL28 (IntAct/BioGRID) [PMID 28514442, 33961781]; RPL36 (BioGRID) [PMID 33961781]; RPL4 (BioGRID) [PMID 33961781]; RPL7A (BioGRID) [PMID 33961781]; RPLP0 (BioGRID) [PMID 33961781]; RRP8 (IntAct/BioGRID) [PMID 28514442, 33961781]; RUSF1 (BioGRID) [PMID 33961781]; SART3 (IntAct/BioGRID) [PMID 19615732]; SIPA1L1 (IntAct/BioGRID) [PMID 26496610]; SNX27 (BioGRID) [PMID 34315543]; SPTBN4 (IntAct/BioGRID) [PMID 21900206]; SPTY2D1 (IntAct/BioGRID) [PMID 26496610]; SRP14 (BioGRID) [PMID 33961781]; SRSF5 (BioGRID) [PMID 33961781]; SRSF6 (BioGRID) [PMID 33961781]; TFIP11 (IntAct/BioGRID) [PMID 25416956, 31515488]; TUBA8 (BioGRID) [PMID 33961781]; TUBB2B (IntAct/BioGRID) [PMID 21900206]; UBE2O (BioGRID) [PMID 34921745]; UPF2 (BioGRID) [PMID 15231747]; VIM (IntAct/BioGRID) [PMID 30021884]; XRCC6 (IntAct/BioGRID) [PMID 21900206].
CENPU interacts with ZBTB47 (BioGRID) [PMID 33961781]; ZMYM1 (IntAct/BioGRID) [PMID 26496610]; ZNF2 (IntAct/BioGRID) [PMID 28514442, 33961781]; ZNF467 (BioGRID) [PMID 33961781]; ZNF48 (BioGRID) [PMID 33961781]; ZNF512 (IntAct/BioGRID) [PMID 28514442, 33961781]; ZNF71 (IntAct/BioGRID) [PMID 28514442].
CENPU is in a complex with BMI1 (CORUM) [PMID 15009096]; CBX3 (CORUM) [PMID 15009096]; CBX8 (CORUM) [PMID 15009096]; CENPA (CORUM) [PMID 15009096]; CENPB (CORUM) [PMID 15009096]; CENPC (IntAct/CORUM) [PMID 14681455, 15009096, 16622419, 18007590, 18097444, 36085283]; CENPH (IntAct/CORUM) [PMID 14681455, 15009096, 16622419, 16622420, 18007590, 18097444 and 1 more]; CENPI (IntAct/CORUM) [PMID 14681455, 15009096, 16622420, 18007590, 18097444, 36085283]; CENPK (IntAct/CORUM) [PMID 14681455, 15009096, 16622419, 16622420, 18007590, 18097444 and 1 more]; CENPL (IntAct/CORUM) [PMID 14681455, 15009096, 16622419, 16622420, 18007590, 18097444 and 1 more]; CENPM (IntAct/CORUM) [PMID 14681455, 15009096, 16622419, 16622420, 18007590, 18097444 and 1 more]; CENPN (IntAct/CORUM) [PMID 14681455, 16622419, 16622420, 18007590, 18097444, 36085283]; CENPO (IntAct/CORUM) [PMID 14681455, 15009096, 16622419, 16622420, 18007590, 18097444 and 1 more]; CENPP (IntAct/CORUM) [PMID 14681455, 16622419, 16622420, 18007590, 18097444, 36085283]; CENPQ (IntAct/CORUM) [PMID 14681455, 16622419, 16622420, 18007590, 18097444, 36085283]; CENPS (IntAct/CORUM) [PMID 14681455, 16622419, 18007590, 18097444, 36085283]; CENPT (IntAct/CORUM) [PMID 14681455, 16622419, 18007590, 18097444, 36085283]; CENPW (IntAct) [PMID 14681455, 18007590, 18097444, 36085283]; CENPX (IntAct) [PMID 14681455, 18007590, 18097444, 36085283]; COBLL1 (CORUM) [PMID 15009096]; CUL4A (CORUM) [PMID 15009096]; DDB1 (CORUM) [PMID 15009096]; DHX38 (CORUM) [PMID 15009096]; FBL (CORUM) [PMID 15009096]; HSPA5 (CORUM) [PMID 15009096].
CENPU is in a complex with HSPA8 (CORUM) [PMID 15009096]; ITGB3BP (IntAct/CORUM) [PMID 14681455, 16622419, 16622420, 18007590, 18097444, 36085283]; KIF23 (CORUM) [PMID 15009096]; NUP93 (CORUM) [PMID 15009096]; PLPPR3 (CORUM) [PMID 15009096]; RACGAP1 (CORUM) [PMID 15009096]; RING1 (CORUM) [PMID 15009096]; RNF2 (CORUM) [PMID 15009096]; RSF1 (CORUM) [PMID 15009096]; SHCBP1 (CORUM) [PMID 15009096]; SMARCA5 (CORUM) [PMID 15009096]; SRRT (CORUM) [PMID 15009096]; SSRP1 (CORUM) [PMID 15009096]; SUPT16H (CORUM) [PMID 15009096]; VIRMA (CORUM) [PMID 15009096]; WDR11 (CORUM) [PMID 15009096]; WTAP (CORUM) [PMID 15009096]; ZC3H13 (CORUM) [PMID 15009096]; ZFP91 (CORUM) [PMID 15009096].